Kinase: MAST4 (microtubule associated serine/threonine kinase family member 4)
Organism: Homo sapiens
Source: KEA3, prePPI library
Content: binding partners predicted by PrePPI

Interacting proteins (491):
SCYL3, TSSK6, CAMK1, PLK5, ILK, PDZK1P1, PRKCA, BRCA1, EPHA4, ADRB2, MAPK10, MAST1, PRKACA, ANKRD17, STK11, ABI1, JAK1, ANKIB1, STK36, TRAF2, ESR1, ANKRD65, ACVR1C, GRK4, PDZRN4,
RIOK3, PKDCC, MAPKAPK5, SRC, CNKSR3, DAPK1, PRKG1, ARHGAP23, MARK4, GSK3B, NEK3, SIK1, STK31, PDPK2P, CUL3, IRS2, MAPK12, CDC42BPG, MUSK, PSKH2, RND1, HSPA5, ASZ1, OBSCN, NFKBIZ,
HSPA4, ANKRD34B, PRKAG2, ABTB2, STK38L, MIB2, YWHAB, RPS6KA4, ANKRD55, GIPC3, BCL3, SH3GL3, AKT3, MPP7, EIF2AK2, CSNK2A1, TNK2, PAK2, CDK5, ITK, IRAK1, PAK4, CAMK1D, MKNK2, CSK,
MAP3K11, STK32C, ANKRD24, PLK3, CDK11B, DIPK2A, KIT, ELAVL1, CSNK1G2, PRKAR2B, ANKS4B, CDC42BPA, NPR1, SQSTM1, LIMK2, SOCS3, CSNK1A1, MAP3K7, DYRK1A, ESPNL, DDR2, ASB8, MAP2K6, MAST4, BMX,
STAT3, TYK2, CAMK2D, NIM1K, DZANK1, CAMKK2, CDK16, DVL3, BMPR1B, MAPK1, MAPK8, MAP4K4, ACTN1, PDZD9, CARD14, KSR1, SPTBN1, APP, EGFR, CDK3, NEK6, PRKD1, ACVR1, RHOA, MYLK2,
PHLDB3, RAPGEF3, MAP4K2, ABL2, NFKB1, MYLK, COBL, GIT2, SNRK, YWHAQ, PAK1, SOCS1, PRKAB1, BCORL1, PAK3, PRKAR2A, PHKG1, TLK2, FRS2, MAP4K3, MAST3, MAP3K21, NUDT12, IRAK2, GUCY2F,
PHKG2, HIPK4, TRAF6, CSNK1G1, SFN, MAP3K10, MAK, TBCK, PRKCZ, SUMO1, TNIK, RPS27A, AMHR2, PRKD2, MAP3K8, AXL, MAP3K1, PRKACB, STK4, MAPK14, TRIB1, PLK1, DIPK1A, EPHB6, AURKC,
PDIK1L, ZAP70, NEK7, SMAD3, DSTYK, TGFBR2, CLK3, DIPK1B, ULK3, AKT2, HSP90AB1, MAP3K6, MAPK11, CCNA2, DYRK1B, PDZD8, KIDINS220, CSNK1A1L, RPS6KA2, LIMK1, HUNK, RBM20, TRIB3, IRAK4, RET,
MAP2K3, PLA2G6, NTRK1, GRK7, HSP90AA1, SGK1, MATK, ANKRD30B, ASB14, AURKA, PDGFRA, MAP3K14, CDKL5, NLK, CDK2, ASB10, PRKAR1B, NEK8, FGFR4, RGS9BP, MYC, EFCAB6, MKNK1, LATS2, CDK4,
ASB1, IKBKE, STK24, SRPK2, EP300, TSSK3, EPHA6, WNK2, MYLK3, ERBB4, PRKCI, RPS6KL1, ADCK2, SMAD1, CDKL2, PRKD3, TESK1, PSKH1, GRK5, MAP2K7, PDZD4, MAPKAPK2, AGAP1, SCYL2, ERBB3,
CDK13, CCNB1, JAK2, NRBP2, CSNK1G3, ABL1, PDPK1, ROCK2, OTOR, RHPN2P1, CHEK1, ACVR1B, PRKCB, TNKS, STK3, DCLK1, YWHAZ, GAK, TAOK3, MAPK3, DAPK3, STRADB, CAMK2A, NRK, JAK3,
RHOF, ANKRD49, CDKL4, CDK5R1, LRRK1, PRAG1, ULK4, PPP1R27, MAST2, MOS, PRKAA2, PKN2, IKBKB, CSNK1D, CHUK, RPS6KB1, MAP4K1, MAPK6, IGF1R, CIT, TRIO, GNAI2, MARK2, PPP1R12A, TTBK1,
ANKRD37, RND2, MYLK4, GRID2IP, MAP3K20, ATM, AKT1, HIPK3, LATS1, NEK10, NEK5, PTK2, MAP3K19, YES1, PIM1, TAOK1, PDZD7, ANKRD31, ANKRD50, PTK2B, AJAP1, TANC1, PDLIM4, PLK2, PXK,
EPHA5, ANKRD34A, CSNK1E, CCND1, CCND3, STK32B, MAP3K3, TSSK2, ANKFY1, CCNT1, ULK2, RPS6KB2, PLEKHH3, BAG3, PDLIM2, OXSR1, ANKRD42, SPEG, ASB15, PDZD11, STK25, LRRK2, INSR, CD7, EPHA10,
DMPK, ANKK1, FN1, GUCY2D, IBTK, WNK4, ASB18, TAOK2, ASB16, STK40, RAF1, ASB6, PRKACG, TBK1, CAMK4, RBM27, ALK, RUNX1T1, BRAF, CSNK2A2, STK26, PRKX, CCND2, INVS, MAP2K5,
GSK3A, CDKL1, RPS6KA3, ASB12, GABPB2, NHERF4, NEK9, GRIP1, ANKRD52, LMTK3, CDK5R2, TSSK1B, MAPK15, PRKCE, GIT1, TTBK2, CDK17, PIK3R4, MAP3K4, BRSK1, FANK1, PAK6, SYNPO2L, GABPB1, INTU,
FGFR2, RAD23B, SGK3, ROCK1, GLIS3, ESPN, PRKG2, PRKCQ, CSNK2A3, PPP1R12C, PDGFRB, PKN3, KALRN, TNNI3K, LNX1, TGFBR1, DAPK2, CAMKK1, DYRK3, NEK4, BMPR2, MAP4K5, MAP3K12, GRK1, CDK9,
ARAF, SNTB2, MAP3K5, CDK6, TERF2, TEC, PALS1, ANK1, RPS6KC1, CD6, YWHAE, PNCK, ITGB3, CAMKV, PRKAA1, STAT1, NOTCH4, PEAK1, YWHAG, STK39, ERN2, ERBB2, ANKEF1, PARD3, MINK1,
ANKS3, FYN, MAP2K2, ACVR2B, MAPK4, PIM3, TRIB2, RIPK1, ASB4, TAMALIN, AAK1, ANKRD35, PRKCD, PRKCH, CDKN2A, SCYL1, RPS6KA1, GRK2, NUAK2, CDK14, MAGIX, MAP3K2, ANKRD36B, HSPA8, PRKY,
CILK1, DCLK2, ASB7, HIPK2, STK33, PKN1, MAP2K1, NOTCH1, CREB3L1, MPP4, TRIM28, PTK6, PRKCG, TANC2, WDR33, MARK3
